Organism: Homo sapiens
Source: miEAA, NPInter mature

microRNAs (7):
hsa-miR-296-3p, hsa-miR-208b-3p, hsa-miR-377-3p, hsa-miR-208a-3p, hsa-miR-543, hsa-miR-499a-3p, hsa-miR-370-3p

microRNA set: NONHSAG013248
